Organism: Rattus norvegicus
Source: Gene Ontology annotations
Aspect: biological process
Evidence codes: IBA biological aspect of ancestor; IEA electronic annotation; IMP mutant phenotype; ISO sequence orthology

Genes annotated directly (7):
- Abcc1 (ATP binding cassette subfamily C member 1): acts upstream of or within, ISO | involved in, IMP PMID:12125073; IMP PMID:19053318; IBA
- Abcc4 (ATP binding cassette subfamily C member 4): involved in, IEA
- Abcc5 (ATP binding cassette subfamily C member 5): involved in, ISO
- Gja1 (gap junction protein, alpha 1): involved in, IEA
- Slc13a3 (solute carrier family 13 member 3): involved in, ISO
- Slc25a40 (solute carrier family 25, member 40): involved in, IEA
- Slc7a11 (solute carrier family 7 member 11): acts upstream of or within, ISO

Further genes annotated to more specific terms (1):
Slc25a39

GO term: glutathione transmembrane transport
A process in which glutathione is transported across a membrane.
Identifier: GO:0034775
Synonyms: glutathione membrane transport; transmembrane glutathione transport
Parent terms: is a glutathione transport; is a tripeptide transmembrane transport
Child terms with annotated genes: glutathione import into mitochondrion (1)
